microRNA set: positive regulation of acute inflammatory response
Species: Homo sapiens
Database: miEAA, miRPathDB GO Biological process mature

microRNAs (4):
hsa-miR-199a-5p, hsa-miR-203a-3p, hsa-miR-223-3p, hsa-miR-26a-5p
